# nail-patella syndrome

Organism: Homo sapiens
Source: GenCC gene-disease validity submissions

Genes (1):
- LMX1B (LIM homeobox transcription factor 1 beta): definitive (autosomal dominant, ClinGen) PMID:9590287 PMID:9590288; strong (autosomal dominant, Labcorp Genetics (formerly Invitae)) PMID:9590287 PMID:10571942; supportive (autosomal dominant, Orphanet) PMID:20301311; definitive (autosomal dominant, G2P) PMID:9590287 PMID:9618165; 1 more

Identifier: MONDO:0008061
